Organism: Homo sapiens
Source: Enrichr library BioPlex 2017
Set type: proteins that physically interact with the named protein or belong to its complex
Resource: http://bioplex.hms.harvard.edu/

Genes (14):
- C1QTNF9 (C1q and TNF related 9)
- CEP128 (centrosomal protein 128)
- GOLGA3 (golgin A3)
- KIF2A (kinesin family member 2A)
- LACC1 (laccase domain multifunctional purine nucleosidase 1)
- MCM3 (minichromosome maintenance complex component 3)
- MTCL2 (microtubule crosslinking factor 2)
- PCNT (pericentrin)
- PMF1 (polyamine modulated factor 1)
- RGPD5 (RANBP2 like and GRIP domain containing 5)
- RGPD8 (RANBP2 like and GRIP domain containing 8)
- SMG7 (SMG7 nonsense mediated mRNA decay factor)
- STRAP (serine/threonine kinase receptor associated protein)
- TSN (translin)

Gene list: TSNAX
